Organism: Gallus gallus
Source: Gene Ontology annotations
Aspect: molecular function
Evidence codes: IBA biological aspect of ancestor; IEA electronic annotation

Genes annotated directly (7):
- CYSLTR2: enables, IBA
- GALR1L: enables, IBA; IEA
- GAL: enables, IEA
- GALR2: enables, IBA; IEA
- CYSLTR1: enables, IBA
- GALR1: enables, IEA
- GALR3: enables, IBA

GO term: galanin receptor activity
Combining with galanin to initiate a change in cell activity.
Identifier: GO:0004966
Parent terms: is a neuropeptide receptor activity
